Organism: Homo sapiens
Source: Harmonizome dataset TISSUES Text-mining Tissue Protein Expression Evidence Scores
Set type: tissue
Association: protein-tissue associations from automated text-mining of biomedical literature
Measurement: association by text-mining

Genes (157):
LGI4, SUPT4H1, ADAM22, CAB39L, PRX, MTMR2, TTN, NFYB, SLC36A2, FGD4, HAP1, FZD6, HSF4, LY6D, KRT34, SH3TC2, POU3F1, RPTOR, SRPK1, SBF2, TPM1, KRT6B, KRT31, ADAR, HOXC13,
LMBR1, GGA1, TGM6, PTPN9, MEF2A, DERL1, ZCCHC7, TMEM132D, STRADA, CRIP1, CLTRN, GDAP1, KRT16, ATP6V0C, FIG4, MYBPC1, DKK4, RCN1, TNNT2, CHD1L, MFRP, TGM5, PIAS2, NR2F6, ACAP3,
KRT6A, EEF1A1P6, KDELR1, DPT, MSTN, OLFM4, DLX5, DLX6, HSD17B4, PMP22, BTD, RPGRIP1L, WRNIP1, LAX1, RXRA, MSX1, APLP1, FNDC3A, CHIA, SOX18, HINT1, EEF1A1, LAMA3, TGM1, KRT81,
CRNN, PTPN2, IL1B, PDHX, LGI1, KRT86, LTA4H, HM13, MLNR, EPHA3, HP, ARSB, DBT, HPR, SLITRK1, MLC1, S100A10, RHEB, NR1I2, ENPP1, CTRL, PER1, SNCG, CDC20, PRL,
PPIG, TRPC5, PTGS2, HSPB1, TRDN, NEFL, SLC3A1, IVL, S100A9, HSD17B1, PER2, CAPNS1, RAB3D, EGR2, FZD1, CYP11B1, MYEF2, CFL1, KCNN4, KRT5, MFN2, IMMT, NDRG1, SALL4, IDUA,
TGM4, CLDN11, JMJD6, GP2, TBX5, EFNB1, EFNA5, SRI, PRSS21, KRT10, TOP3A, MPZ, GPANK1, COL6A1, KRT1, NDUFAB1, HOXA9, EPHB2, OSTC, CYP1A2, DNAH8, PARP1, HSPA4, UBE2H, PRNP,
LRSAM1, LBR, SARS1, EPHA4, FBXO17, AGO2, ALPP

Gene set: claw
1. A sharp, curved, horny structure at the end of a toe of a mammal, reptile, or bird. 2. A chela or similar pincerlike structure on the end of a limb of a crustacean or other arthropod. 3. A limb terminating in such a structure. (BRENDA Tissue and Enzyme Source Ontology, BTO_0001719)
